Organism: Homo sapiens
Source: MSigDB 2026.2.Hs, Human Phenotype Ontology

Members (42):
ADNP AIFM1 CDKL5 DHRS3 DLK1 ELFN1 HAL HSD17B10 IRX5 KCNK3 KDM2B KDM5B LRRC7 MAB21L1 MADD MEG3 NCAPD3 NF1 PGM3 PHGDH PLP1 PPP2R5C PSMC3 RNU4-2 RNU5B-1
RPS6KC1 RTL1 SDHA SDHAF1 SDHB SDHD SOX9 TANGO2 TBX4 TCP1 TET2 TMEM63B TMEM70 TPP2 TRA2B UGGT1 YWHAZ

Gene set: HP_MODERATE_GLOBAL_DEVELOPMENTAL_DELAY
Moderate global developmental delay. A moderate delay in the achievement of motor or mental milestones in the domains of development of a child. [https://orcid.org/0000-0002-6410-0882]
Exact source: HP:0011343
